skeletal muscle fiber differentiation (GO:0098528)
Danio rerio, FishEnrichr library GO Biological Process GeneRIF

Set type: genes linked to the term through PubMed papers that mention both

Genes (15):
192346, dyrk2, mespba, mylpfa, mymk, nfixa, pax7a, pax7b, prdm1a, qkia, ripply1, sox6, tbx16l, tpcn2, tpm3
